# candesartan cilexetil

Organism: Homo sapiens
Source: Harmonizome dataset CTD Gene-Chemical Interactions
Set type: chemical
Association: gene-chemical associations by manual literature curation
Measurement: association by literature curation

A biphenyl that has formula C33H34N6O6. (Chemical Entities of Biological Interest Ontology, CHEBI_3348)

Genes (14):
BCL2 TRAF2 AGT BCL2L1 ERN1 IGF1 HSPA5 ACE2 AGTR2 ICAM1 CYP2C8 SLC22A9 ATP2A2 MAS1

Link: http://ctdbase.org/detail.go?type=chem&acc=C077793
